Organism: Homo sapiens
Source: Enrichr library Orphanet Augmented 2021
Set type: genes associated with a disease
Resource: http://www.orphadata.org/

Genes (100):
- RAD51AP1 (RAD51 associated protein 1)
- CLSPN (claspin)
- HELLS (helicase, lymphoid specific)
- BLM (BLM RecQ like helicase)
- DTL (denticleless E3 ubiquitin protein ligase adapter)
- KIF18B (kinesin family member 18B)
- CENPE (centromere protein E)
- CDCA2 (cell division cycle associated 2)
- SGO1 (shugoshin 1)
- EXO1 (exonuclease 1)
- CEP152 (centrosomal protein 152)
- BUB1 (BUB1 mitotic checkpoint serine/threonine kinase)
- GINS1 (GINS complex subunit 1)
- NEK2 (NIMA related kinase 2)
- AUNIP (aurora kinase A and ninein interacting protein)
- HMMR (hyaluronan mediated motility receptor)
- SHCBP1 (SHC binding and spindle associated 1)
- KIF14 (kinesin family member 14)
- KIF18A (kinesin family member 18A)
- BRCA2 (BRCA2 DNA repair associated)
- CENPU (centromere protein U)
- NUSAP1 (nucleolar and spindle associated protein 1)
- CIP2A (cellular inhibitor of PP2A)
- FANCD2 (FA complementation group D2)
- CENPI (centromere protein I)
- KNTC1 (kinetochore associated 1)
- TPX2 (TPX2 microtubule nucleation factor)
- ATAD5 (ATPase family AAA domain containing 5)
- CHEK1 (checkpoint kinase 1)
- SKA3 (spindle and kinetochore associated complex subunit 3)
- DLGAP5 (DLG associated protein 5)
- TTK (TTK protein kinase)
- NUP155 (nucleoporin 155)
- NCAPG (non-SMC condensin I complex subunit G)
- SASS6 (SAS-6 centriolar assembly protein)
- NUP107 (nucleoporin 107)
- MKI67 (marker of proliferation Ki-67)
- BRCA1 (BRCA1 DNA repair associated)
- CENPF (centromere protein F)
- CENPK (centromere protein K)
- BRIP1 (BRCA1 interacting DNA helicase 1)
- FIRRM (FIGNL1 interacting regulator of recombination and mitosis)
- FBXO5 (F-box protein 5)
- ERCC6L (ERCC excision repair 6 like DNA helicase)
- RRM2 (ribonucleotide reductase regulatory subunit M2)
- ORC1 (origin recognition complex subunit 1)
- NDC80 (NDC80 kinetochore complex component)
- SPC24 (SPC24 component of NDC80 kinetochore complex)
- KIF23 (kinesin family member 23)
- RBL1 (RB transcriptional corepressor like 1)
- ESCO2 (establishment of sister chromatid cohesion N-acetyltransferase 2)
- UHRF1 (ubiquitin like with PHD and ring finger domains 1)
- NCAPG2 (non-SMC condensin II complex subunit G2)
- KNL1 (kinetochore scaffold 1)
- PRC1 (protein regulator of cytokinesis 1)
- ARHGAP11A (Rho GTPase activating protein 11A)
- SMC4 (structural maintenance of chromosomes 4)
- MCM8 (minichromosome maintenance 8 homologous recombination repair factor)
- KIF20B (kinesin family member 20B)
- GINS4 (GINS complex subunit 4)
- DEPDC1B (DEP domain containing 1B)
- BUB1B (BUB1 mitotic checkpoint serine/threonine kinase B)
- ECT2 (epithelial cell transforming 2)
- TTF2 (transcription termination factor 2)
- WDHD1 (WD repeat and HMG-box DNA binding protein 1)
- SKA1 (spindle and kinetochore associated complex subunit 1)
- PARPBP (PARP1 binding protein)
- PRR11 (proline rich 11)
- POLQ (DNA polymerase theta)
- MAD2L1 (mitotic arrest deficient 2 like 1)
- HJURP (Holliday junction recognition protein)
- ASPM (assembly factor for spindle microtubules)
- PCLAF (PCNA clamp associated factor)
- WDR76 (WD repeat domain 76)
- NEIL3 (nei like DNA glycosylase 3)
- MTBP (MDM2 binding protein)
- FANCI (FA complementation group I)
- SGO2 (shugoshin 2)
- GTSE1 (G2 and S-phase expressed 1)
- STIL (STIL centriolar assembly protein)
- KIF15 (kinesin family member 15)
- RAD51 (RAD51 recombinase)
- TICRR (TOPBP1 interacting checkpoint and replication regulator)
- KIF11 (kinesin family member 11)
- MCM10 (minichromosome maintenance 10 replication initiation factor)
- CDC6 (cell division cycle 6)
- POLE2 (DNA polymerase epsilon 2, accessory subunit)
- CKAP2L (cytoskeleton associated protein 2L)
- DNA2 (DNA replication helicase/nuclease 2)
- DDIAS (DNA damage induced apoptosis suppressor)
- TOP2A (DNA topoisomerase II alpha)
- ATAD2 (ATPase family AAA domain containing 2)
- NCAPH (non-SMC condensin I complex subunit H)
- MELK (maternal embryonic leucine zipper kinase)
- FANCB (FA complementation group B)
- NUF2 (NUF2 component of NDC80 kinetochore complex)
- SUV39H2 (SUV39H2 histone lysine methyltransferase)
- DIAPH3 (diaphanous related formin 3)
- PLK4 (polo like kinase 4)
- ZGRF1 (zinc finger GRF-type containing 1)

Gene set: Hereditary site-specific ovarian cancer syndrome ORPHA:213524
